Cell type: Dorsal Excitatory Neuron 8, spinal cord
Species: Homo sapiens
Database: Human Reference Atlas ASCT+B tables
Located in: lumbar spinal cord dorsal horn
Organ: spinal cord
References: https://doi.org/10.1016/j.neuron.2023.01.007

Gene markers (3):
- IGF1 (insulin like growth factor 1)
- SOX5 (SRY-box transcription factor 5)
- TAC1 (tachykinin precursor 1)
